Gene list: PMC5364060-NIHMS808256-supplement-supp table1.xlsx-ST1a-LS Pathways Down - Genes-Mitotic Spindle
Species: Homo sapiens
Database: Enrichr library Rummagene signatures
Study: PMC5364060
Set type: gene sets mined from supplementary tables of open-access papers
Resource: https://rummagene.com/

Labelled down (65):
CDK5RAP2, RACGAP1, RABGAP1, BUB1, RAPGEF6, CPAP, DOCK4, KIF4A, AKAP13, ARFIP2, KIFAP3, TUBGCP2, UXT, MYH9, RAB3GAP1, ECT2, ARHGEF3, ARHGEF12, TLK1, NEK2, TIAM1, ATG4B, CEP192, KIF1B, EPB41L2,
RFC1, TUBD1, PAFAH1B1, ALMS1, NIN, KPTN, CEP72, CDC42, ITSN1, KATNA1, KIF3B, EPB41, CAPZB, PLK1, MAP1S, CDC42BPA, KIF4B, OPHN1, MAPRE1, TAOK2, AURKA, TPX2, DYNC1H1, PLEKHG2, CKAP5,
VCL, PDLIM5, CLASP1, CDC27, ARFGEF1, MYH10, KIF23, RASA1, MYO1E, RANBP9, ABI1, TRIO, LRPPRC, ARHGDIA, YWHAE
